Organism: Danio rerio
Source: Gene Ontology annotations
Aspect: biological process
Evidence codes: IEA electronic annotation

Genes annotated directly (1):
- sarm1 (sterile alpha and TIR motif containing 1): involved in, IEA

Further genes annotated to more specific terms (16):
- ascl1a (achaete-scute family bHLH transcription factor 1a)
- b3gat1a (beta-1,3-glucuronyltransferase 1 (glucuronosyltransferase P) a)
- cnp (2',3'-cyclic nucleotide 3' phosphodiesterase)
- cspg5a (chondroitin sulfate proteoglycan 5a)
- dcc (DCC netrin 1 receptor)
- dpysl2b (dihydropyrimidinase like 2b)
- gap43 (growth associated protein 43)
- l1camb (L1 cell adhesion molecule, paralog b)
- lrp4 (low density lipoprotein receptor-related protein 4)
- mcamb (melanoma cell adhesion molecule b)
- neurog1 (neurogenin 1)
- ptena (phosphatase and tensin homolog A)
- scn8ab (sodium channel, voltage gated, type VIII, alpha subunit b)
- sema4d (sema domain, immunoglobulin domain (Ig), transmembrane domain (TM) and short cytoplasmic domain, (semaphorin) 4D)
- tncb (tenascin Cb)
- wfs1b (Wolfram syndrome 1b (wolframin))

GO term: response to axon injury
Any process that results in a change in state or activity of a cell or an organism (in terms of movement, secretion, enzyme production, gene expression, etc.) as a result of an axon injury stimulus.
Identifier: GO:0048678
Parent terms: is a response to wounding
Child terms with annotated genes: axon regeneration (16)
